GO term: tRNA-dihydrouridine20 synthase activity
Species: Homo sapiens
Database: Gene Ontology annotations
Description: Catalysis of the reaction: a 5,6-dihydrouracil20 in tRNA + NAD(P) = H+ + a uracil20 in tRNA + NAD(P)H.
Identifier: GO:0102264
Parent terms: is a tRNA dihydrouridine synthase activity
Aspect: molecular function
Evidence codes: IDA direct assay; IEA electronic annotation

Genes annotated directly (1):
- DUS2 (dihydrouridine synthase 2): enables, IDA PMID:38680565; IEA
